mitochondrial ribosome (GO:0005761)
Homo sapiens, miEAA, GO Annotations indirect mature

microRNAs (345):
hsa-miR-6089 hsa-miR-3922-5p hsa-miR-4755-3p hsa-miR-92b-5p hsa-miR-944 hsa-miR-6499-3p hsa-miR-5695 hsa-miR-5586-3p hsa-miR-15a-3p hsa-miR-4262 hsa-miR-302f hsa-miR-6799-5p hsa-miR-8055 hsa-miR-3689a-3p hsa-miR-6789-5p hsa-miR-4728-5p hsa-miR-4644 hsa-miR-107 hsa-miR-1224-3p hsa-miR-1910-3p hsa-miR-5589-5p hsa-miR-1272 hsa-miR-4707-3p hsa-miR-606 hsa-miR-874-3p
hsa-miR-6780a-3p hsa-miR-6126 hsa-miR-617 hsa-let-7b-3p hsa-miR-6732-3p hsa-miR-6893-5p hsa-miR-6780b-3p hsa-miR-370-3p hsa-miR-454-3p hsa-miR-6824-5p hsa-miR-4684-5p hsa-miR-3160-3p hsa-miR-4735-3p hsa-miR-196a-5p hsa-miR-484 hsa-miR-374b-5p hsa-miR-412-3p hsa-miR-4427 hsa-miR-6511a-3p hsa-miR-548at-5p hsa-miR-6743-5p hsa-miR-30a-5p hsa-miR-20a-5p hsa-miR-6802-3p hsa-let-7d-5p
hsa-miR-27a-3p hsa-miR-4257 hsa-miR-3145-5p hsa-miR-147a hsa-miR-634 hsa-miR-519a-5p hsa-miR-192-5p hsa-miR-6075 hsa-miR-5192 hsa-miR-888-5p hsa-miR-149-3p hsa-miR-4699-3p hsa-miR-6891-3p hsa-miR-1234-3p hsa-miR-186-3p hsa-miR-143-5p hsa-miR-1178-3p hsa-miR-769-5p hsa-miR-3125 hsa-miR-605-3p hsa-miR-4673 hsa-let-7b-5p hsa-miR-4724-5p hsa-miR-19b-3p hsa-miR-211-3p
hsa-miR-5681a hsa-miR-938 hsa-miR-186-5p hsa-miR-3122 hsa-miR-6744-5p hsa-miR-6784-3p hsa-miR-4722-5p hsa-miR-6843-3p hsa-miR-324-3p hsa-miR-3168 hsa-miR-3144-3p hsa-miR-744-5p hsa-miR-3157-3p hsa-miR-10b-5p hsa-miR-3654 hsa-miR-5704 hsa-miR-499b-5p hsa-miR-2392 hsa-miR-6866-5p hsa-miR-1307-3p hsa-miR-5688 hsa-miR-623 hsa-miR-6866-3p hsa-miR-520d-5p hsa-miR-2467-3p
hsa-miR-6734-3p hsa-miR-181c-5p hsa-miR-6779-5p hsa-miR-30c-2-3p hsa-miR-526a-5p hsa-miR-4524a-3p hsa-miR-124-5p hsa-miR-6886-3p hsa-miR-1273h-5p hsa-miR-519c-5p hsa-miR-6511a-5p hsa-miR-4284 hsa-miR-30b-3p hsa-miR-4279 hsa-miR-155-5p hsa-miR-3672 hsa-miR-2276-5p hsa-miR-3714 hsa-miR-520g-5p hsa-miR-1295a hsa-miR-4682 hsa-miR-3605-5p hsa-miR-4649-3p hsa-miR-1233-3p hsa-miR-5190
hsa-miR-6072 hsa-miR-181d-5p hsa-miR-122-3p hsa-miR-195-5p hsa-miR-4323 hsa-miR-3156-3p hsa-miR-181a-5p hsa-miR-188-3p hsa-miR-103a-3p hsa-miR-615-3p hsa-miR-15b-5p hsa-miR-95-5p hsa-miR-4478 hsa-miR-5089-3p hsa-miR-4743-3p hsa-miR-7160-5p hsa-miR-4717-5p hsa-miR-1278 hsa-miR-6506-5p hsa-miR-877-5p hsa-miR-7106-5p hsa-miR-6818-3p hsa-miR-16-5p hsa-miR-7111-3p hsa-miR-92b-3p
hsa-miR-3913-5p hsa-miR-6746-5p hsa-miR-6862-3p hsa-miR-1827 hsa-miR-10a-5p hsa-miR-6881-3p hsa-miR-518e-5p hsa-miR-6840-3p hsa-miR-378a-3p hsa-miR-339-5p hsa-miR-4763-3p hsa-miR-3622b-3p hsa-miR-875-5p hsa-miR-644a hsa-miR-4522 hsa-miR-4799-5p hsa-miR-1270 hsa-miR-3929 hsa-miR-1185-1-3p hsa-miR-17-5p hsa-miR-377-5p hsa-miR-3115 hsa-miR-642a-3p hsa-miR-522-5p hsa-miR-4795-3p
hsa-miR-6809-5p hsa-miR-6511b-3p hsa-miR-518f-5p hsa-miR-6893-3p hsa-miR-6847-3p hsa-miR-6729-3p hsa-miR-6884-5p hsa-miR-523-5p hsa-miR-1247-3p hsa-miR-124-3p hsa-miR-1236-3p hsa-let-7f-1-3p hsa-miR-3622a-3p hsa-miR-650 hsa-miR-6514-3p hsa-miR-6848-3p hsa-miR-1243 hsa-miR-4789-5p hsa-miR-6808-5p hsa-miR-5186 hsa-miR-423-5p hsa-miR-4768-3p hsa-miR-1255a hsa-miR-214-5p hsa-miR-5004-3p
hsa-miR-450a-1-3p hsa-miR-3910 hsa-miR-4278 hsa-miR-6807-5p hsa-miR-30c-1-3p hsa-miR-376a-3p hsa-miR-383-3p hsa-miR-488-3p hsa-miR-940 hsa-let-7f-2-3p hsa-miR-1225-3p hsa-miR-7977 hsa-miR-6780a-5p hsa-miR-6868-3p hsa-let-7a-3p hsa-miR-335-5p hsa-miR-27b-3p hsa-miR-570-3p hsa-miR-486-3p hsa-miR-5705 hsa-miR-556-3p hsa-miR-4742-5p hsa-miR-6793-3p hsa-miR-374a-5p hsa-miR-93-3p
hsa-miR-495-3p hsa-miR-3937 hsa-miR-580-3p hsa-miR-181b-5p hsa-miR-877-3p hsa-miR-670-3p hsa-miR-18a-3p hsa-miR-642b-3p hsa-miR-485-5p hsa-miR-4421 hsa-miR-6869-5p hsa-miR-6859-5p hsa-miR-5692a hsa-miR-4328 hsa-miR-24-3p hsa-miR-6513-5p hsa-miR-1976 hsa-miR-4780 hsa-miR-7107-5p hsa-miR-6864-3p hsa-miR-619-5p hsa-miR-550b-2-5p hsa-miR-193b-3p hsa-miR-6778-3p hsa-miR-510-3p
hsa-miR-6870-3p hsa-miR-150-5p hsa-miR-1207-5p hsa-miR-5002-3p hsa-miR-98-3p hsa-miR-4252 hsa-miR-215-5p hsa-miR-3916 hsa-miR-139-3p hsa-miR-1227-3p hsa-miR-3675-5p hsa-miR-1229-3p hsa-miR-218-5p hsa-miR-4433a-3p hsa-miR-148b-3p hsa-miR-5580-3p hsa-miR-513a-5p hsa-miR-4652-3p hsa-miR-188-5p hsa-miR-1255b-5p hsa-miR-18a-5p hsa-miR-3934-3p hsa-miR-1913 hsa-miR-6825-5p hsa-miR-4766-5p
hsa-miR-128-3p hsa-miR-135b-3p hsa-miR-3911 hsa-miR-6788-5p hsa-miR-3667-3p hsa-miR-26a-5p hsa-miR-5699-3p hsa-miR-6771-5p hsa-miR-376b-3p hsa-miR-4758-3p hsa-miR-320a-3p hsa-miR-455-3p hsa-miR-6086 hsa-miR-4493 hsa-miR-15a-5p hsa-miR-620 hsa-miR-5690 hsa-miR-4695-5p hsa-miR-361-3p hsa-miR-4698 hsa-miR-506-3p hsa-miR-6894-5p hsa-miR-3618 hsa-miR-92a-3p hsa-miR-6721-5p
hsa-miR-6759-3p hsa-miR-3146 hsa-miR-4487 hsa-miR-6888-3p hsa-miR-6895-3p hsa-miR-4645-5p hsa-miR-593-3p hsa-miR-3689c hsa-miR-558 hsa-miR-18b-5p hsa-miR-6883-5p hsa-miR-6811-3p hsa-miR-1260b hsa-miR-3689b-3p hsa-miR-3691-3p hsa-miR-6754-3p hsa-miR-1260a hsa-miR-6785-5p hsa-miR-665 hsa-miR-185-5p hsa-miR-640 hsa-miR-4638-5p hsa-miR-519b-5p hsa-miR-4731-5p hsa-miR-543
hsa-miR-3977 hsa-miR-1306-5p hsa-miR-765 hsa-miR-642a-5p hsa-miR-3157-5p hsa-miR-6516-5p hsa-miR-518d-5p hsa-miR-887-5p hsa-miR-26b-5p hsa-miR-524-5p hsa-miR-561-3p hsa-miR-4306 hsa-miR-425-3p hsa-miR-520c-5p hsa-miR-219b-3p hsa-miR-1185-2-3p hsa-miR-3612 hsa-miR-4531 hsa-miR-6892-3p hsa-miR-432-5p
